Organism: Homo sapiens
Source: MSigDB 2026.2.Hs, GO biological process

Members (137):
OAS1, RNF125, CACTIN, MAVS, RELB, IRAK1, CGAS, CUL3, TANK, RNF26, TLR9, MPHOSPH8, DTX4, SIGLEC1, ATG12, NMBR, PTPRS, TLR8, ILRUN, RNF216, DHX36, TOMM70, POLR3F, POLR3B, IRF7,
TRIM56, PYCARD, CTPS1, TLR3, TIRAP, RNF135, SYK, ATG5, POLR3D, MIR26B, TRIM65, HMGB2, POLR3G, TRIM21, ZCCHC3, DHX35, BANF1, GAPDH, IRGM, G3BP1, PPHLN1, REL, IRF5, STAT1, TLR2,
PBLD, TRIM28, DHX9, RIOK3, HSP90AA1, GPATCH3, HSPD1, LILRA4, SIRPA, TBK1, CLEC12A, KAT8, DHX58, RIGI, KLHL22, IL10, SETD2, PTPN11, CYLD, YY1, TRIM27, OAS2, POLR3C, HAVCR2, DHX33,
PQBP1, RIPK2, IKBKE, TRAIP, IRF3, POLA1, GBP7, DDX56, TASOR2, MYD88, GSK3B, NPLOC4, XAF1, KPNA2, MORC3, ITCH, MIR21, ZC3HAV1, TRAF6, TLR4, TICAM2, HMGB1, POLR3A, UFD1, IFT54,
CD14, RAB2B, PTPN22, UAP1, NLRC3, IFIH1, QKI, DDX3X, ARRDC4, ACOD1, ISG15, TRAF3, TYROBP, IRF2, CHUK, TRADD, TRAF3IP3, USP22, LTB, PPM1B, RBX1, IRF1, IRF8, LTA, TICAM1,
OTUD5, PLCG2, OAS3, TRIM15, LILRB1, TLR7, NMB, STING1, GARIN5A, XIAP, MMP12, LTBR

Gene list: GOBP_TYPE_I_INTERFERON_PRODUCTION
type I interferon production
Exact source: GO:0032606
